Organism: Bos taurus
Source: Gene Ontology annotations
Aspect: cellular component
Evidence codes: IEA electronic annotation; ISS sequence or structural similarity

Genes annotated directly (1):
- ALG5 (ALG5 dolichyl-phosphate beta-glucosyltransferase): is active in, IEA

Genes annotated directly: located in, ISS (4):
- RPL27 (ribosomal protein L27)
- RPS26 (ribosomal protein S26)
- RPS28 (ribosomal protein S28)
- RPS29 (ribosomal protein S29)

GO term: cytoplasmic side of rough endoplasmic reticulum membrane
The leaflet of the rough endoplasmic reticulum membrane that faces the cytoplasm, including any protein embedded in, attached to, or peripherally associated with it.
Identifier: GO:0098556
Parent terms: is a cytoplasmic side of endoplasmic reticulum membrane; part of rough endoplasmic reticulum membrane
